GO term: placenta development
Species: Canis lupus familiaris
Database: Gene Ontology annotations
Description: The process whose specific outcome is the progression of the placenta over time, from its formation to the mature structure. The placenta is an organ of metabolic interchange between fetus and mother, partly of embryonic origin and partly of maternal origin.
Identifier: GO:0001890
Synonyms: placental development; placentation
Parent terms: is a animal organ development
Child terms with annotated genes: embryonic placenta development (10); maternal placenta development (6); placenta blood vessel development (2)
Aspect: biological process
Evidence codes: IBA biological aspect of ancestor; IEA electronic annotation

Genes annotated directly (3):
- PEG10 (paternally expressed 10): involved in, IBA
- PHLDA2 (pleckstrin homology like domain family A member 2): involved in, IBA; IEA
- RTL1 (retrotransposon Gag like 1): involved in, IBA

Genes annotated directly: involved in, IEA (7):
- E2F8 (E2F transcription factor 8)
- CUL7 (cullin 7)
- PLAC1 (placenta enriched 1)
- NODAL (nodal growth differentiation factor)
- CITED1 (Cbp/p300 interacting transactivator with Glu/Asp rich carboxy-terminal domain 1)
- E2F7 (E2F transcription factor 7)
- LEP (leptin)

Further genes annotated to more specific terms (15):
HEY2, PLK4, TFEB, GHRL, BMP7, DCAF13, CYP27B1, NDRG3, PDGFB, PKD2, VDR, TPPP3, SOX15, TAF10, GCM1
